Compound: WAY-252623
Species: Homo sapiens
Database: DSigDB
Evidence: ChEMBL activity

Targets (1):
- PPARA (peroxisome proliferator activated receptor alpha)
